Organism: Homo sapiens
Source: DISEASES (Jensen lab), knowledge channel; confidence from 1 to 5

Genes annotated directly (3):
- COLEC11 (collectin subfamily member 11): confidence 5, MedlinePlus
- MASP1 (MBL associated serine protease 1): confidence 5, MedlinePlus
- COLEC10 (collectin subfamily member 10): confidence 5, MedlinePlus

Term: 3MC syndrome
A syndrome characterized by blepharophimosis, blepharoptosis, highly arched eyebrows hypertelorism, cleft lip and palate, postnatal growth deficiency, cognitive impairment, hearing loss and, in a smaller percentage of cases, craniosynostosis, radioulnar synostosis and genital and vesicorenal anomalies. It encompasses four disorders that were previously designated the Malpuech, Michels, Mingarelli and Carnevale syndromes.
Identifier: DOID:0060225
Synonyms: craniofacial-ulnar-renal syndrome; Malpuech-Michels-Mingarelli-Carnevale syndrome
Parent terms: is a autosomal recessive disease; is a syndrome; is a Multiple Abnormalities; is a Craniofacial Abnormalities
